# FOXF1 (forkhead box F1)

Organism: Homo sapiens
Source: ChEA3 tissue library, adipose
Content: genes co-expressed with the factor in samples of this tissue

Co-expressed genes (300):
ABHD17C RP5-1041C10.3 HSP90AB7P RP11-32B5.1 BNIP3P1 RP11-603B24.2 GABRA3 MSNP1 RPL7AP66 PDIA3P1 EIF4A1P10 RP11-51O6.1 FOXA1 CNOT6LP1 RP11-64K7.1 SERPINH1P1 NAP1L1P1 TUBBP6 XPOTP1 RP11-288C17.1 EIF3EP1 MEX3C EEF1A1P10 XDH RPL5P8
CCT5P1 IPO8P1 CDK7P1 RP11-7D5.2 RP11-1012A1.7 SCDP1 EIF4HP1 RPLP0P6 PTBP1P RP11-39C10.1 IRX4 SLC25A5P1 NAP1L1P3 LRP4 RP11-548K23.11 HSP90AA6P RP11-334L9.1 RP11-85G20.2 RPL7P57 HSPA1L HSP90B2P RPL5P29 CCT5P2 RPL7P11 ZNF625-ZNF20
CTC-471J1.10 NACA3P RP1-241P17.4 AC078899.1 RP11-90H3.1 RP11-717K11.2 SNX6P1 CTNNA1P1 NPM1P46 EEF1A1P29 AC091654.7 B3GAT3P1 EEF1A1P38 EEF1A1P7 EEF1A1P5 CTD-2102P23.1 ST13P18 TUBAP2 NPM1P6 CDKL2 UBBP4 CDV3P1 HNRNPKP1 YWHAEP5 RP11-252I13.1
CTC-448F2.3 TBPL2 EEF1A1P15 RP11-447H19.1 RP4-580O19.2 SEPTIN7P7 PTMAP8 RP5-836E8.1 EEF1A1P27 SEC14L3 HSPD1P7 WDR82P2 HLA-G ARL2BPP2 RP11-759L5.2 AC017081.2 DPH3P1 VTI1BP3 RPS19P1 RP11-730G20.2 RP11-369G6.2 KRT18P43 ME2P1 AC125238.2 CTD-2501O3.2
RP11-286H14.4 RP6-218J18.2 TUBB4BP2 RP5-854E16.2 BRWD1P1 RP13-75G22.1 RPL10L RP11-641C17.1 CTD-2200P10.1 TNIK HSP90AB6P RP11-350E12.5 PSMC1P3 PPP1R2P6 RP11-481K9.4 PFN1P1 DDX6P1 LARP4P PABPC3 EIF3LP3 UBBP1 AC007318.5 RPL4P4 HMGB1P12 HNRNPH1P3
RP11-385M4.2 RP1-22N22.1 ACTG1P11 ACTG1P2 NKX2-1 RP11-804H8.5 EIF5AP2 BTF3L4P3 AC016712.2 YWHAQP7 RP11-956A19.1 RP11-77I22.4 RPSAP31 GYG1P3 RPL10P1 RP11-700P18.1 RP4-775C13.1 PHF2P2 RP11-129H15.4 CTD-2122P11.1 RP11-1084J3.1 ZFYVE9P1 CTB-85P21.1 RP1-3E10.2 ANP32AP1
CNN2P10 SP3P PFN1P11 NACA4P SFTA3 RP11-364L4.1 RPS23P7 HLA-DRB8 HSP90AA5P ENTR1P2 CCNQP1 HNRNPA1P64 RP11-815J4.5 RP11-416L21.2 SEPTIN7P8 ARL6IP1P1 HLA-K AC017079.3 RP11-177C12.4 RP11-215P8.1 RPS4XP19 CTAGE1 RP11-77P16.1 SBF1P1 RP11-296A18.5
RP11-795H16.2 RP5-972B16.2 TCP1P1 RND1 RP1-182O16.1 RPL21P6 RP1-28C20.1 BZW1P1 RP11-154D3.1 PSMC1P11 RP11-166J22.1 CALM2P3 RP11-567G24.1 ATP6V1E1P1 AL138479.3 RP11-367J7.4 IPO7P1 RP11-512F24.1 AC068137.13 RPL17P20 RP11-104D3.2 TUBB8P6 RP3-406A7.3 RP11-452K20.1 CYCSP48
AC026271.5 FCF1P6 RP11-343B5.1 VPS35P1 CNOT7P1 SETP2 RPS17P2 HNRNPCP10 HNRNPKP3 RP11-615I2.3 RANP5 EIF4A1P6 CDC42P5 RP11-272G22.2 HMGN2P40 RPS3AP22 RP11-829H16.2 DAZAP2P1 RAP1AP RP11-30M20.1 TMPOP2 IGBP1P4 CAP1P2 SUMO4 PARP1P1
RP11-267N12.2 GSTA7P HNRNPA1P18 RP11-389O22.4 PKMP1 RP11-126D17.1 RP11-265B8.5 SUMO1P1 CYP2F2P RP11-490K7.1 AC010492.2 RP11-329A14.2 RP11-440K22.1 RAP1BP1 AC009413.2 BTF3L4P1 RP4-803A2.1 BTF3P4 RP1-136J15.5 RPSAP23 RANP6 MYL6P5 RPL7AP60 BRCA1 GNAI2P1
PTP4A1P2 TUBB1P1 SEC14L4 PRPF38AP1 TINAG CCKAR RPL18P13 CCT4P1 RP11-147K6.2 RPSAP25 IMPDH1P11 RP11-543B16.2 EEF1A1P16 ATP5F1AP7 HSPD1P8 TUBB8P9 RP11-305L7.5 CBX3P5 RP11-214N15.5 CTD-2061E19.1 NPM1P52 RP3-417G15.1 PROS2P RP11-676M6.1 RPL12P4
RPL24P4 RP3-406A7.1 FLT1P1 MYL6P2 PKP4P1 RP5-934G17.6 BTBD10P1 CFL1P4 RPS4XP10 AC009502.1 RP3-486I3.4 EXOC5P1 AC006445.6 PA2G4P2 SLC25A5P5 RP11-458F8.3 RPL21P13 RP1-146I3.1 SLC31A1P1 RP11-361A23.3 SHC1P1 RP11-417L14.1 PIN4P1 RP11-313E4.1 RP11-28P17.3
